# Sensory Perception of Chemical Stimulus (GO:0007606)

Organism: Homo sapiens
Source: Enrichr library GO Biological Process 2026
Set type: genes annotated to a Gene Ontology biological process
Resource: http://www.geneontology.org/

Genes (151):
ADCY3 BBS4 BEST2 C5AR1 CALHM3 CD36 CNGA1 CNGA2 CNGA4 CNGB1 DRD2 GFY GNAL GNAS ITPR3 MKKS NXNL2 OBP2A OBP2B OMP OR10A3 OR10A5 OR10J1 OR10J5 OR10Q1
OR10V1 OR10W1 OR11L1 OR13A1 OR14A16 OR14A2 OR14C36 OR14I1 OR14J1 OR14K1 OR14L1 OR1C1 OR1D2 OR1D4 OR1D5 OR1E1 OR1E2 OR1Q1 OR2D2 OR2M4 OR2S2 OR3A2 OR4D1 OR51B4 OR51B5
OR51B6 OR51I1 OR51I2 OR51M1 OR51V1 OR52A1 OR52A5 OR52D1 OR5A1 OR5A2 OR5AC2 OR5AK2 OR5AL1 OR5AN1 OR5AP2 OR5AR1 OR5AS1 OR5AU1 OR5B12 OR5B17 OR5B2 OR5B21 OR5B3 OR5BS1 OR5C1
OR5D13 OR5D14 OR5D16 OR5D18 OR5D3 OR5F1 OR5H1 OR5H14 OR5H15 OR5H2 OR5H6 OR5I1 OR5J2 OR5K1 OR5K2 OR5K3 OR5K4 OR5L1 OR5L2 OR5M1 OR5M10 OR5M11 OR5M3 OR5M8 OR5M9
OR5P2 OR5P3 OR5T1 OR5T2 OR5T3 OR5W2 OR6A2 OR6B2 OR6B3 OR6C2 OR6C3 OR7A5 OR8A1 OR8B12 OR8B2 OR8B3 OR8B4 OR8B8 OR8D1 OR8D2 OR8D4 OR8G1 OR8G3 OR8G5 OR8H1
OR8H2 OR8H3 OR8I2 OR8J1 OR8J2 OR8J3 OR8K1 OR8K3 OR8K5 OR8U1 OR8U3 OR8U8 OR8U9 OR9G4 OR9I1 OR9K2 OR9Q1 OR9Q2 RIC8B SLC24A4 SYT10 TAAR5 TAAR6 TAAR9 UBR3
UGT2A1
